Gene list: PMC4848140-NIHMS766301-supplement-9.xlsx-Role Of NANOG In ESC DE-Unnamed 13 NANOG
Species: Homo sapiens
Database: Enrichr library Rummagene transcription factors
Study: PMC4848140
Set type: gene sets mined from supplementary tables of open-access papers
Resource: https://rummagene.com/

Genes (24):
BMP2, BMP3, BMP4, BMP5, BMPR1A, BMPR1B, BMPR2, FZD10, GAB1, GSK3B, JAK1, JAK2, KRAS, PIK3CA, RRAS2, SMAD4, SMAD5, SMAD9, SOS1, SOS2, TP53, WNT11, WNT16, WNT2B
